Organism: Homo sapiens
Source: Harmonizome dataset HPO Gene-Disease Associations
Set type: phenotype
Association: gene-phenotype associations by mapping disease genes to disease phenotypes
Measurement: association by data aggregation

Genes (121):
- SPG7 (SPG7 matrix AAA peptidase subunit, paraplegin)
- FOXRED1 (FAD dependent oxidoreductase domain containing 1)
- NDUFS6 (NADH:ubiquinone oxidoreductase subunit S6)
- GBA2 (glucosylceramidase beta 2)
- NDUFAF4 (NADH:ubiquinone oxidoreductase complex assembly factor 4)
- NT5C2 (5'-nucleotidase, cytosolic II)
- CYP2U1 (cytochrome P450 family 2 subfamily U member 1)
- KIF1A (kinesin family member 1A)
- ZFYVE27 (zinc finger FYVE-type containing 27)
- SPG11 (SPG11 vesicle trafficking associated, spatacsin)
- ZNF592 (zinc finger protein 592)
- NDUFA11 (NADH:ubiquinone oxidoreductase subunit A11)
- KIF1C (kinesin family member 1C)
- MFN2 (mitofusin 2)
- OPA3 (outer mitochondrial membrane lipid metabolism regulator OPA3)
- ATP6AP2 (ATPase H+ transporting accessory protein 2)
- HYCC1 (hyccin PI4KA lipid kinase complex subunit 1)
- ABCB7 (ATP binding cassette subfamily B member 7)
- PDYN (prodynorphin)
- AP4S1 (adaptor related protein complex 4 subunit sigma 1)
- TYROBP (transmembrane immune signaling adaptor TYROBP)
- HTRA1 (HtrA serine peptidase 1)
- B4GALNT1 (beta-1,4-N-acetyl-galactosaminyltransferase 1)
- WWOX (WW domain containing oxidoreductase)
- PSEN1 (presenilin 1)
- WASHC5 (WASH complex subunit 5)
- FTL (ferritin light chain)
- SDHA (succinate dehydrogenase complex flavoprotein subunit A)
- SPG21 (SPG21 abhydrolase domain containing, maspardin)
- REEP2 (receptor accessory protein 2)
- PLP1 (proteolipid protein 1)
- CAV1 (caveolin 1)
- NDUFS4 (NADH:ubiquinone oxidoreductase subunit S4)
- BSCL2 (BSCL2 lipid droplet biogenesis associated, seipin)
- ADGRG1 (adhesion G protein-coupled receptor G1)
- RNF170 (ring finger protein 170)
- MAN2B1 (mannosidase alpha class 2B member 1)
- CHCHD10 (coiled-coil-helix-coiled-coil-helix domain containing 10)
- KCNA1 (potassium voltage-gated channel subfamily A member 1)
- NDUFAF1 (NADH:ubiquinone oxidoreductase complex assembly factor 1)
- PRICKLE1 (prickle planar cell polarity protein 1)
- ATP13A2 (ATPase cation transporting 13A2)
- REEP1 (receptor accessory protein 1)
- LMNB1 (lamin B1)
- AP4M1 (adaptor related protein complex 4 subunit mu 1)
- NDUFV1 (NADH:ubiquinone oxidoreductase core subunit V1)
- TARDBP (TAR DNA binding protein)
- DARS1 (aspartyl-tRNA synthetase 1)
- ARSA (arylsulfatase A)
- CCT5 (chaperonin containing TCP1 subunit 5)
- AFG3L2 (AFG3 like matrix AAA peptidase subunit 2)
- SDHAF1 (succinate dehydrogenase complex assembly factor 1)
- DDHD2 (DDHD domain containing 2)
- SLC16A2 (solute carrier family 16 member 2)
- NUBPL (NUBP iron-sulfur cluster assembly factor, mitochondrial)
- ATXN7 (ataxin 7)
- NDUFA1 (NADH:ubiquinone oxidoreductase subunit A1)
- ATXN1 (ataxin 1)
- KIF5A (kinesin family member 5A)
- AP4E1 (adaptor related protein complex 4 subunit epsilon 1)
- DDC (dopa decarboxylase)
- C19orf12 (chromosome 19 open reading frame 12)
- NDUFS2 (NADH:ubiquinone oxidoreductase core subunit S2)
- ABHD12 (abhydrolase domain containing 12, lysophospholipase)
- MTRFR (mitochondrial translation release factor in rescue)
- PLA2G6 (phospholipase A2 group VI)
- ZFYVE26 (zinc finger FYVE-type containing 26)
- MECP2 (methyl-CpG binding protein 2)
- GJC2 (gap junction protein gamma 2)
- SACS (sacsin molecular chaperone)
- NOP56 (NOP56 ribonucleoprotein)
- LARGE1 (LARGE xylosyl- and glucuronyltransferase 1)
- TFG (trafficking from ER to golgi regulator)
- ERLIN2 (ER lipid raft associated 2)
- DDHD1 (DDHD domain containing 1)
- GJB1 (gap junction protein beta 1)
- CYP7B1 (cytochrome P450 family 7 subfamily B member 1)
- RTN2 (reticulon 2)
- FXN (frataxin)
- SPAST (spastin)
- HSPD1 (heat shock protein family D (Hsp60) member 1)
- MCOLN1 (mucolipin TRP cation channel 1)
- SETX (senataxin)
- NDUFS1 (NADH:ubiquinone oxidoreductase core subunit S1)
- TREM2 (triggering receptor expressed on myeloid cells 2)
- DARS2 (aspartyl-tRNA synthetase 2, mitochondrial)
- TAF2 (TATA-box binding protein associated factor 2)
- SLC33A1 (solute carrier family 33 member 1)
- PNPLA6 (patatin like domain 6, lysophospholipase)
- NDUFAF3 (NADH:ubiquinone oxidoreductase complex assembly factor 3)
- COL4A1 (collagen type IV alpha 1 chain)
- AAAS (aladin WD repeat nucleoporin)
- KDM5C (lysine demethylase 5C)
- PRSS12 (serine protease 12)
- PSAP (prosaposin)
- NDUFS3 (NADH:ubiquinone oxidoreductase core subunit S3)
- SPART (spartin)
- ALS2 (alsin Rho guanine nucleotide exchange factor ALS2)
- CHMP2B (charged multivesicular body protein 2B)
- TPP1 (tripeptidyl peptidase 1)
- NDUFB3 (NADH:ubiquinone oxidoreductase subunit B3)
- NDUFB9 (NADH:ubiquinone oxidoreductase subunit B9)
- FA2H (fatty acid 2-hydroxylase)
- CTDP1 (CTD phosphatase 1)
- ATXN3 (ataxin 3)
- FBXO7 (F-box protein 7)
- SLC2A1 (solute carrier family 2 member 1)
- NDUFAF5 (NADH:ubiquinone oxidoreductase complex assembly factor 5)
- ACOX1 (acyl-CoA oxidase 1)
- NDUFV2 (NADH:ubiquinone oxidoreductase core subunit V2)
- GCH1 (GTP cyclohydrolase 1)
- ATL1 (atlastin GTPase 1)
- AP4B1 (adaptor related protein complex 4 subunit beta 1)
- GAD1 (glutamate decarboxylase 1)
- POLR3A (RNA polymerase III subunit A)
- UCHL1 (ubiquitin C-terminal hydrolase L1)
- NIPA1 (NIPA magnesium transporter 1)
- MTPAP (mitochondrial poly(A) polymerase)
- TGM6 (transglutaminase 6)
- NDUFAF2 (NADH:ubiquinone oxidoreductase complex assembly factor 2)
- TTC19 (tetratricopeptide repeat domain 19)

Set: babinski sign
Upturning of the big toe (and sometimes fanning of the other toes) in response to stimulation of the sole of the foot. If the Babinski sign is present it can indicate damage to the corticospinal tract. (Human Phenotype Ontology, HP_0003487)
Link: http://compbio.charite.de/hpoweb/showterm?id=HP:0003487
